GO term: beta-D-galactose catabolic process via UDP-galactose, Leloir pathway
Species: Bos taurus
Database: Gene Ontology annotations
Description: The chemical reactions and pathways resulting in the breakdown of beta-D-galactose, via the intermediate UDP-galactose.
Identifier: GO:0033499
Synonyms: galactose breakdown via UDP-galactose; galactose catabolism via UDP-galactose; galactose degradation via UDP-galactose; Leloir Pathway
Parent terms: is a galactose catabolic process; is a organophosphate metabolic process; is a carbohydrate derivative metabolic process
Aspect: biological process
Evidence codes: IBA biological aspect of ancestor; IEA electronic annotation

Genes annotated directly (3):
- GALE (UDP-galactose-4-epimerase): involved in, IBA
- GALK1 (galactokinase 1): involved in, IEA
- GALM (galactose mutarotase): involved in, IEA; IBA
